Organism: Homo sapiens
Source: Harmonizome dataset Rummagene Transcription Factor Associations 2026
Set type: transcription factor
Association: gene-transcription factor associations from automated text-mining of biomedical literature
Measurement: association by text-mining

Genes (18):
- TCF3 (transcription factor 3)
- DNMT1 (DNA methyltransferase 1)
- AXL (AXL receptor tyrosine kinase)
- WT1 (WT1 transcription factor)
- PTEN (phosphatase and tensin homolog)
- SMC1A (structural maintenance of chromosomes 1A)
- EPOR (erythropoietin receptor)
- JAK3 (Janus kinase 3)
- NUDT15 (nudix hydrolase 15)
- CCND3 (cyclin D3)
- FBXW7 (F-box and WD repeat domain containing 7)
- CREBBP (CREB binding lysine acetyltransferase)
- RUNX1 (RUNX family transcription factor 1)
- KMT2C (lysine methyltransferase 2C)
- MYD88 (MYD88 innate immune signal transduction adaptor)
- IDH1 (isocitrate dehydrogenase (NADP(+)) 1)
- TPMT (thiopurine S-methyltransferase)
- CAMTA1 (calmodulin binding transcription activator 1)

Set: PMC11996883-jci-135-181659-s295.pdf-61-BCL6_BCL6
Study: PMC11996883
